duloxetine
Homo sapiens, Probes & Drugs

Targets (55):
- ADORA1 (adenosine A1 receptor): biochemical pActivity 6.0
- DRD1 (dopamine receptor D1): biochemical pActivity 6.0
- HTR1D (5-hydroxytryptamine receptor 1D): biochemical pActivity 5.52
- SCN1A (sodium voltage-gated channel alpha subunit 1): biochemical pActivity 6.0
- ADRA2A (adrenoceptor alpha 2A): biochemical pActivity 5.54
- TRAP1 (TNF receptor associated protein 1): biochemical pActivity 7.45
- HTR7 (5-hydroxytryptamine receptor 7): biochemical pActivity 5.65
- OPRK1 (opioid receptor kappa 1): biochemical pActivity 6.0
- SST (somatostatin): biochemical pActivity 6.0
- SCN2A (sodium voltage-gated channel alpha subunit 2): biochemical pActivity 6.0
- ADRA1A (adrenoceptor alpha 1A): biochemical pActivity 5.08
- HTR2A (5-hydroxytryptamine receptor 2A): biochemical pActivity 6.3
- NOS1 (nitric oxide synthase 1): biochemical pActivity 6.0
- CACNA1C (calcium voltage-gated channel subunit alpha1 C): biochemical pActivity 6.0
- SIGMAR1 (sigma receptor chaperone 1): biochemical pActivity 6.0
- OPRD1 (opioid receptor delta 1): biochemical pActivity 6.0
- HTR2C (5-hydroxytryptamine receptor 2C): biochemical pActivity 6.04
- GRIA3 (glutamate ionotropic receptor AMPA type subunit 3): biochemical pActivity 6.0
- INPPL1 (inositol polyphosphate phosphatase like 1): biochemical pActivity 6.0
- ADRA1B (adrenoceptor alpha 1B): biochemical pActivity 6.0
- HTR2B (5-hydroxytryptamine receptor 2B): biochemical pActivity 5.68
- KCNJ1 (potassium inwardly rectifying channel subfamily J member 1): biochemical pActivity 6.0
- HRH2 (histamine receptor H2): biochemical pActivity 6.0
- CHRM2 (cholinergic receptor muscarinic 2): biochemical pActivity 5.76
- GRIK1 (glutamate ionotropic receptor kainate type subunit 1): biochemical pActivity 6.0
- HTR4 (5-hydroxytryptamine receptor 4): biochemical pActivity 6.0
- HTR6 (5-hydroxytryptamine receptor 6): biochemical pActivity 6.38
- GABRA1 (gamma-aminobutyric acid type A receptor subunit alpha1): biochemical pActivity 6.0
- HTR1E (5-hydroxytryptamine receptor 1E): biochemical pActivity 5.43
- HTR1F (5-hydroxytryptamine receptor 1F): biochemical pActivity 5.35
- NT5E (5'-nucleotidase ecto): biochemical pActivity 6.0
- KCNMB1 (potassium calcium-activated channel subfamily M regulatory beta subunit 1): biochemical pActivity 6.0
- TACR2 (tachykinin receptor 2): biochemical pActivity 6.0
- ADRA2B (adrenoceptor alpha 2B): biochemical pActivity 6.0
- OPRM1 (opioid receptor mu 1): biochemical pActivity 6.0
- HTR1A (5-hydroxytryptamine receptor 1A): biochemical pActivity 5.3
- GRIN1 (glutamate ionotropic receptor NMDA type subunit 1): biochemical pActivity 6.0
- ADCY3 (adenylate cyclase 3): biochemical pActivity 6.0
- CHRM1 (cholinergic receptor muscarinic 1): biochemical pActivity 6.0
- GLRA1 (glycine receptor alpha 1): biochemical pActivity 6.0
- ADRB1 (adrenoceptor beta 1): biochemical pActivity 6.0
- PRKCA (protein kinase C alpha): biochemical pActivity 6.0
- NPY1R (neuropeptide Y receptor Y1): biochemical pActivity 6.0
- TACR3 (tachykinin receptor 3): biochemical pActivity 6.0
- TACR1 (tachykinin receptor 1): biochemical pActivity 6.0
- CACNA1B (calcium voltage-gated channel subunit alpha1 B): biochemical pActivity 6.0
- HTR1B (5-hydroxytryptamine receptor 1B): biochemical pActivity 5.4
- SLC6A2 (solute carrier family 6 member 2): biochemical pActivity 8.12
- DAO (D-amino acid oxidase): biochemical pActivity 5.26
- SLC6A4 (solute carrier family 6 member 4): biochemical pActivity 9.1
- HRH1 (histamine receptor H1): biochemical pActivity 5.64
- ADORA2B (adenosine A2b receptor): biochemical pActivity 6.0
- CCKBR (cholecystokinin B receptor): biochemical pActivity 6.0
- ADRB2 (adrenoceptor beta 2): biochemical pActivity 6.0
- SLC6A3 (solute carrier family 6 member 3): biochemical pActivity 6.62
